GO term: synaptic target recognition
Species: Sus scrofa
Database: Gene Ontology annotations
Description: The process in which a neuronal cell in a multicellular organism interprets signals produced by potential target cells, with which it may form synapses.
Identifier: GO:0008039
Synonyms: neuronal targeting
Parent terms: is a neuron recognition
Aspect: biological process
Evidence codes: IEA electronic annotation

Genes annotated directly (2):
- PLXND1 (plexin D1): involved in, IEA
- YWHAZ (tyrosine 3-monooxygenase/tryptophan 5-monooxygenase activation protein zeta): involved in, IEA
